# FADD

Organism: Homo sapiens
Source: Harmonizome dataset NURSA Protein-Protein Interactions
Set type: interacting protein
Association: protein-protein associations by co-occurrence of proteins in complexes recovered using IP-MS
Measurement: protein complex by immuno-precipitation followed by mass spectrometry

Fas (TNFRSF6)-associated via death domain. The protein encoded by this gene is an adaptor molecule that interacts with various cell surface receptors and mediates cell apoptotic signals. Through its C-terminal death domain, this protein can be recruited by TNFRSF6/Fas-receptor, tumor necrosis factor receptor, TNFRSF25, and TNFSF10/TRAIL-receptor, and thus it participates in the death signaling initiated by these receptors. Interaction of this protein with the receptors unmasks the N-terminal effector domain of this protein, which allows it to recruit caspase-8, and thereby activate the cysteine protease cascade. Knockout studies in mice also suggest the importance of this protein in early T cell development. [provided by RefSeq, Jul 2008] (NCBI Entrez Gene Database, 8772)

Genes (9):
- PTBP2 (polypyrimidine tract binding protein 2)
- SLC2A4RG (SLC2A4 regulator)
- LOC100130283 (uncharacterized LOC100130283)
- ARAP2 (ArfGAP with RhoGAP domain, ankyrin repeat and PH domain 2)
- SYCP2L (synaptonemal complex protein 2 like)
- CPD (carboxypeptidase D)
- NF1 (neurofibromin 1)
- ZNF609 (zinc finger protein 609)
- GNL3 (G protein nucleolar 3)

Link: http://www.ncbi.nlm.nih.gov/gene/8772
